Organism: Drosophila melanogaster
Source: FlyBase phenotype annotations (phenotypic class, or the anatomical structure affected)

Genes whose perturbation gives this phenotype (2):
- Poxm (Pox meso): Poxm<R361> PMID:17942482
- Pak (p21-activated kinase): Pak<20> (germline clone) PMID:18996366

Further genes annotated to more specific terms (2):
insc rho

Phenotype: muscle cell of A1-7 ventral oblique muscle 1
Any muscle cell (FBbt:00005074) that is part of some A1-7 ventral oblique muscle 1 (FBbt:00058444).
Identifier: FBbt:00000617
Synonyms: A1-7 veo1 cell; A1-7 VO1 cell
Parent terms: is a A1-7 ventral oblique muscle cell; is a muscle cell of ventral oblique muscle 1; part of A1-7 ventral oblique muscle 1
Child terms with annotated genes: muscle cell of abdominal 1 ventral oblique muscle 1 (2); muscle cell of abdominal 2 ventral oblique muscle 1 (2); muscle cell of abdominal 3 ventral oblique muscle 1 (2); muscle cell of abdominal 4 ventral oblique muscle 1 (2); muscle cell of abdominal 5 ventral oblique muscle 1 (2); muscle cell of abdominal 6 ventral oblique muscle 1 (2); muscle cell of abdominal 7 ventral oblique muscle 1 (2)
